Organism: Macaca mulatta
Source: Gene Ontology annotations
Aspect: biological process
Evidence codes: IEA electronic annotation

Genes annotated directly (3):
- SLC25A16 (solute carrier family 25 member 16): involved in, IEA
- RTEL1 (regulator of telomere elongation helicase 1): involved in, IEA
- PCNA (proliferating cell nuclear antigen): involved in, IEA

GO term: mitotic telomere maintenance via semi-conservative replication
Any telomere maintenance via semi-conservative replication that is involved in mitotic cell cycle.
Identifier: GO:1902990
Parent terms: is a telomere maintenance via semi-conservative replication; is a mitotic cell cycle process
